Organism: Homo sapiens
Source: ChEA3 tissue library, innate immunity
Content: genes co-expressed with the factor in samples of this tissue

Co-expressed genes (300):
RP11-700F16.2, TMEM14EP, RPL35AP21, RPL5P4, OCLM, RPL23AP55, CENPUP2, BNIP3P5, ASLP1, ATP5MC1P5, RPL23AP30, RP11-347C12.8, RPS3AP32, DUX4L33, AC087392.1, RP11-87N24.1, KRTAP13-6P, RP11-388E23.3, AC019185.3, DDI1, REXO1L2P, IQCF5, BX072566.1, RPL31P9, RP11-609L3.2,
COX6CP6, RPL7AP60, RPL30P15, CTB-167G5.3, OR2Y1, SNRPEP3, CTC-224D3.1, RP11-109N23.5, RP11-1348G14.7, CCNB3, SLC25A5P7, IL5, RBPMSLP, CKMT2, RP11-46I8.1, PHKA1P1, FBXW9, PSG4, RP11-213G2.5, ABCC8, RP11-767L7.1, TBX19, KYAT1, ZNF781, RPS3AP54,
RPL10AP1, RP11-132A1.6, HINT1P1, CTD-2651B20.4, RP11-481E4.1, AC009517.2, IFIT6P, AC004985.12, VDAC2P3, ABC14-864958H18.2, RP11-553E24.1, MTND2P23, AC073476.1, RP11-178C3.6, RPL23AP18, SLC7A6OS, ERICH6B, COL6A4P1, DIS3L2, RPLP1P11, PARS2, CLEC20A, CPN1, ZNF2, RPL21P66,
RPL7P34, RP11-62J1.3, RP11-10G12.2, RP11-555H23.1, UBE2D3P1, RP1-130H16.18, LHCGR, POLR3DP1, RP1-7G5.5, H1-7, RP11-412B14.2, BTF3P9, RP4-809F4.1, RSPO1, PTGDR2, AC007016.3, ETV2, RPS24P13, GNMT, RP11-130L8.3, HNRNPA1P51, YES1P1, CHTF8P1, RPS7P12, MYL6P3,
NSL1, RP11-23J18.1, ZBTB39, RP5-875O13.6, RPL7P42, NPM1P4, GLI1, TANGO6, ADCK1, EEF1GP8, RPL35P9, RPS3AP33, RPL7P60, RP11-77G22.2, FTOP1, FDPSP6, RP11-810O3.2, RP11-63K6.1, LINC03124, FBXO42, DGKA, RP13-39P12.2, SPDYE8, AC005517.3, USPL1,
TAT, ANAPC5, LINC00680, KRT8P24, RTN4RL1, DQX1, ALLC, AC007325.1, PGAM1P5, SLC25A15, ASB14, CSGALNACT1, GPR146, COQ10A, RP11-378G13.2, RNF113B, ULK4P1, GPR21, PSG6, AC006946.12, AC008746.5, GABRR1, TMEM256P2, CSTF2, TAS2R43,
RP11-403I13.10, DUXA, RP11-777F6.3, RP11-263C24.3, TRAV18, PAICSP1, IGHV3-11, TAS1R3, AC010086.1, RP5-892G5.2, RP11-526K21.2, POM121L6P, HLA-Z, ZNF29P, IGLV1-47, NDUFB4P8, OR2X1P, OR1S1, CTD-2195M18.2, MTCO2P3, OR4K17, OR5D14, OR52M1, DUX4L16, HMGN2P30,
RP11-760D2.12, AC009945.4, RP11-70K10.2, RPS27P22, CTD-3233P19.7, POM121L14P, ZNF705B, NDUFA5P3, SLC25A15P3, EVX1, AC016694.2, NACAP7, CYMP, RP11-173E2.1, RP11-775L16.1, RP11-106D4.3, RP11-562A8.1, KRT8P3, AC141272.1, RP11-157F20.1, RP11-322D14.1, CLK3P2, RPSAP43, RPL31P52, RP11-228M15.1,
RNF138P1, GTF2IP6, HMGB1P45, KRTAP5-4, FMR1NB, RP11-49K24.5, RHOQP1, RP11-344P13.3, CIMIP2C, C6orf58, CIAPIN1P, RP11-430H12.2, AP5S1, ZDHHC20P4, RP11-758G22.2, RP11-280O24.3, HPR, IGHJ3, ZNF689, HOXA4, ATP8A2P3, RP11-883G10.1, RP11-361M10.3, AC019181.3, RP11-191A15.1,
TMC1, DMBT1, GTF2IP2, CC2D2B, TPM3P4, GALT, RP11-723O4.3, KRT72, CTA-351J1.1, FRMD8P1, SUPT7L, FGD5P1, RP11-532F6.2, POU5F1P4, SLC23A1, RP11-792A8.3, LRRC14B, IGBP1, FOXS1, RP11-219G10.1, CHRNG, FAM197Y7, CAPN13, MESP2, HSPA8P15,
TYW2, AC068134.10, C20orf204, OFD1P17, HNRNPA1P44, ZNF85, ZNF658B, CHST14, AC005534.6, SULT1A2, TAF2, RP11-638I2.10, TBX1, RP11-244E17.1, RP11-430L17.1, WDR87, ZNF860, CAMK2G, ZNF764, GABRB1, SIMC1, SERPINA2, RP1-96H9.5, PRDM9, DUX4L46,
KCTD11, CPNE5, RPL27AP, PCGF6, ZNF266, TFB1M, KRTAP9-6, IGKV3-15, CTD-2583A14.10, RP11-531F16.3, RP11-544A12.5, AC005300.5, RP11-112N19.2, TAPBPL, ZNF69, AC000095.12, RP11-690G19.4, EFNA4, DUTP6, BECN1, ALOX12P2, HRC, CATSPERH, RP4-673D20.3, HMGB3P20

Transcription factor: ZKSCAN4 (zinc finger with KRAB and SCAN domains 4)
